toxic metabolite repair
Macaca mulatta, Gene Ontology annotations

A cellular process that, through single- or multi-step enzymatic reactions, repairs toxic endogenous compounds, formed as by-products of primary metabolism, by converting them into useful metabolites.

Identifier: GO:0110052
Parent terms: is a metabolite repair; is a cellular detoxification
Aspect: biological process
Evidence codes: IEA electronic annotation

Genes annotated directly: involved in, IEA (6):
- ADK (adenosine kinase)
- CLYBL (citramalyl-CoA lyase)
- MAPDA (N6-Methyl-AMP deaminase)
- PGP (phosphoglycolate phosphatase)
- SUCLA2 (succinate-CoA ligase ADP-forming subunit beta)
- SUCLG1 (succinate-CoA ligase GDP/ADP-forming subunit alpha)
